Organism: Homo sapiens
Source: GTRD 20.06 (part 6 of 8)
Method: at least one ChIP-seq meta-cluster of the factor in the promoter, -1000 to +100 bp from the transcription start site

Bound genes, continued:
TLE3, NECAP2, ENSG00000225282, CAP2, GIPC1, ZNF410, AL049870.3, PRKAR2A, ENSG00000273297, SACM1L, TRAC, SYVN1, DCK, CSPP1, GET1, ENSG00000253688, C19orf38, ZNF426, PPP3CB-AS1, C1GALT1C1L, CRHR1, CYREN, ENSG00000225236, IL12RB1, RNU7-113P,
SLC1A2, AC098649.1, DLEU7-AS1, SERBP1, ENSG00000250343, CITED2, CNIH2, ENSG00000261439, ENSG00000279809, SPOPL, CLSPN-AS1, ENO1, ACAP3, SLC16A6, TMBIM1, MYO6, ZNF626, ACTL6B, TMEM101, ST6GALNAC2, DLEU2, TMEM191C, ENSG00000176882, MISO1, ENSG00000223353,
AMHR2, LOC124904880, SNORA5A, SIRT7, RNA5SP52, UCKL1, COMMD1, SOX7-AS1, MGP, NUP133, PAXIP1, ENSG00000241114, TPP1, LOC124902108, MYH14, DLK2, SFSWAP, GLT6D1, ENSG00000256030, SLC6A17, FOXO3, SCN8A, SNHG28, NAXD, DOK4,
CCND2, NCF4, LOC101928708, ENSG00000253869, SLC10A7, AC046195.2, GGT1, ZNF512, MRPS26, MIR6868, RBMS3-AS3, UBE2S, ENSG00000267629, LINC00602, LRIG3, WARS2-AS1, TAF5L, ENSG00000234115, ENSG00000227110, ARL8B, ZNF391, AC112907.3, BACH2, CTDP1-DT, CHKB,
RAI1, LINC02210-CRHR1, HMGCL, POLR2F-AS1, WFDC6, ENSG00000279754, AL356309.1, TRIR, MKKS, BOLA3, SERPINB9, RIT1, AC120053.1, DNAJC1, LINC01829, ARHGAP26, SNORA4, CPSF7, AC022367.1, FLAD1, LOC124906196, ENSG00000224260, AC005225.2, PELI1, NEURL3,
CUL9, RBM12B, RELL1, AL357500.1, RPS17, MIR8059, DNAJA2-DT, DENND4A, TULP3, AL353597.1, AL049629.1, SHB, CAT, ALG5, LINC01696, NFXL1, EIF4A3, TCOF1, SLC52A2, METRN, ENSG00000228015, ENSG00000220256, PRSS56, MIR185, ABCE1,
HOXD11, CYP24A1, ALKBH7, TUBB8P1, ENSG00000280212, PNCK, LRRC37A3, PNRC2, KBTBD8, MICALL2, MPP2, AC021860.1, EMC9, NHLRC2, FAM169BP, ENSG00000274605, H2AZ2, BRCA1, GXYLT1, SDCBP2, GVINP2, CCNB1IP1, SLCO5A1-AS1, TNFRSF1B, ENSG00000269859,
MRPL52, ARPC1BP1, METTL18, ADAM15, LOC105375115, PPARA, LIN28B-AS1, EGFLAM-AS2, ENSG00000273497, RN7SL756P, ENSG00000280187, AC097713.1, NFIX, LOC124904813, APP-DT, LGMN, LNPEP, DHX32, H2AC6, MTHFD1, H2BC10, ENSG00000256276, INTS13, LINC03002, RMC1,
LOC124901995, CAPN9-AS1, COX6CP7, C2CD3, ENSG00000279235, C1orf226, COPB2, SYNJ2, ENSG00000250411, MYT1L, TRIM64FP, MRAP2, CNRIP1, IGSF11, MYBL1, RWDD1, SAT1, JSRP1, MTND4P21, IL36G, ZNF783, SLC25A16, PIP4P1, ZFYVE21, OAS2,
PSMD5, ALDH4A1, AL162311.1, TIGD7, CIC, SPZ1, MON1A, ZNF671, OVOL1, ZNF263, GPBP1L1, RGS12, FANCA, NWD1, AC008567.2, RPL34P23, RP9P, AC117394.2, ENSG00000279660, PLCXD2, RNU6-384P, RNA5SP327, ENSG00000271298, GTF3C4, VPS53,
C6orf62, SEMA3A, MAEL, MIR4660, ENSG00000237953, BRD4, ENSG00000254929, RN7SL35P, LDAF1, RN7SL430P, GRAP2, GSE1, LOC124900315, RPL23AP79, SUPT7L, RPL21P48, WHAMMP4, CTSC, STARD3NL, KRTAP9-8, ZNF584, ZNF493, RN7SL445P, KLK11, ENSG00000279850,
TRHR, LINC02706, ENSG00000249564, AC063979.2, TMEM132E-DT, LINC01619, AL133216.1, ATP2A3, TIMM17A, ENSG00000263063, ENSG00000271482, ARID2, MPZL3, LOC124900205, SNED1, RPL5P21, TTLL12, C17orf58, AAMP, ASB4, HLA-DMA, CAPS2, TMEM201, MSRA, AC133919.1,
RNPEP, PPP4R3B, LINC01091, DEFA7P, ACADSB, ENSG00000281348, CFAP161, PIGB, SYK, NIPBL, ACTG1P16, RN7SKP179, SDF2, WFS1, DZIP3, PSMC6, C10orf71, RSAD1, PRPSAP2, GOT2, LINC01435, FAM221A, ENSG00000249345, ARHGEF15, AC010201.2,
ZNF177, SPAG6, EMG1, CEP83, LINC01098, EHD3, RHOBTB1, LOC124900352, FLCN, MIR1270, MAPK10, SEC22B, AL390816.2, CAPRIN2, VPS26A, TCF20, PPM1D, NFIL3, ENSG00000274086, ENSG00000254363, ZNF770, NPHS1, FXR2, DLG5, RRN3P4,
ERCC3, AP000892.3, ARHGEF33, ENSG00000228998, FAM86B2, FBXO7, CHMP4C, ZC4H2, ENSG00000231304, SOCS2-AS1, CSNK2B, DYNC2LI1, SKI, EIF4E, CRMP1, LYPD3, DSC2, ZNF514, ZNF695, CDH24, SLC66A2P1, SKP1, ARGLU1, RNU6-606P, ILF3,
LINC01960, LINC01574, ENSG00000282890, ADHFE1, GCH1, ADAM11, MYL12B, CYB5R1, PCBP3, RNA5SP280, TAPT1-AS1, TANC1, NMT2, ENSG00000253669, PARAIL, LINC02755, ENSG00000259702, TSPYL2, ENSG00000176510, MIR3681, ENSG00000279007, CUTC, ZNHIT2, FASTKD2, ENSG00000274760,
RRP8, RASGEF1C, LIN7C, ENSG00000230372, ELMOD1, LTAP1, ENSG00000178636, IBA57, ITGB4, CRYBG1, MYPN, SLC35B3, RPS13P4, ENSG00000240520, ENSG00000218596, CLDND1-AS1, SIX3-AS1, ENSG00000249738, ENSG00000213352, SPATA1, AL135924.2, GEMIN2, PTPN18, MIR4776-2, SNX15,
ENSG00000252408, ZNF3, ENSG00000258457, RNA5SP333, LINC01227, UNC13A, RPS20P33, FSIP2, FUT6, MIR6880, KAT14, GLRX, ABRAXAS2, ATP5F1E, AC087521.4, ENSG00000230756, UFD1-AS1, CD1B, MRPL49P2, GREB1, AC118658.1, ENSG00000241112, GNL2, TNFRSF19, ANKRD39,
MIR596, ABCA15P, ENSG00000256393, SNORA5C, GPR137, GABRE, AC016773.1, ENSG00000270316, AC008808.2, KPNA1, AC079305.3, DMTN, ENSG00000226853, AKNA, NDUFAF6, ENSG00000261416, ABLIM2, ENSG00000275688, CYYR1, ZNF547, FSCN2, ENSG00000254762, AL133396.2, CCDC39-AS1, MCAM,
MIR1293, ENSG00000171570, ENSG00000248569, GRK3, RAB1A, ENSG00000240579, AP001922.6, DDO, LINC01278, MED6, ENSG00000271159, ENSG00000242150, RPS13P1, PROX1-AS1, ENSG00000266236, CHMP1A, ENSG00000267512, LINC02868, LCE1E, TRPM8, DLST, ENSG00000230161, KIZ, PRELID3B, LOC105376892,
LINC02728, ENSG00000249069, RNF145, HIGD1C, MIR3188, LOC124900223, DTL, GALNT2, MIR3913-1, SNORA36B, TMEM67, ENSG00000236255, LIPF, ENSG00000276375, PIP5K1B, XRCC4, TNRC18, ENSG00000283659, TRGJP1, BCAR3, SASS6, HDHD5-AS1, QSOX1, MRM1, MTX3,
AC020978.1, SHMT2, TRMT11, MIR600HG, SEPTIN2P1, ENSG00000225039, MLST8, ENSG00000251273, LINC01970, MIR541, CIAO3, BTBD3, ENSG00000223485, ENSG00000226284, SETDB1, PELO, RMND5B, ENSG00000213999, TANK, SDHB, ENSG00000258967, NELFE, EMC8, ENSG00000279845, DEUP1,
PDIA5, SBF2-AS1, BAZ1A-AS1, TMC4, RN7SKP9, SNORA55, POLR2E, CAST, ZNF567, LINC02774, MAP3K3, ZNF169, C11orf98, CPEB2, LOC124900886, LRRC30, GZMK, ENSG00000237831, ENSG00000258748, ENSG00000267348, ENSG00000213904, MIR5739, MRPS28, MHENCR, PDE4DIP,
PCNX1, RPS18P1, MORN3, KRT16, TEX35, AC036214.2, AC145207.1, LINC00293, ENSG00000205361, CPTP, RPGR, MED19, FAAP24, APPBP2, CLCC1, AL592431.2, CFAP298-TCP10L, ENSG00000259157, ARF3, HNRNPU, WAPL-DT, AL136309.4, LIPT1, ENSG00000253954, ENSG00000228020,
ENSG00000271991, LARGE2, MIR101-1, ANGPTL7, TACO1, PSMD1, TNKS, AL513327.1, DLD, AC093732.1, PABIR2, ZNF232-AS1, AC008763.1, ITGB7, EIF3J-DT, VIT, ENSG00000260519, SOX8, TAOK3, MIER2, EEF1E1, NMRK1, SCARNA9, CFAP210, MKNK1,
HSPA9, DTYMK, STXBP4, AC009486.1, GFPT2, PIWIL1, ENSG00000257135, LINC00626, AC008735.2, BAHD1, DYNLRB1, RNU6-166P, MRPL3, ENSG00000267490, ENSG00000234567, ADAMTS7P4, RN7SL146P, ENSG00000267084, ENSG00000246596, DNAH5, NCKAP1L, ZSCAN5A, ENSG00000225205, LOC105374308, ENSG00000230595,
CTSW, PWWP2A, TMEM60, RN7SKP134, AC005616.1, MLF1-DT, ENSG00000279840, ZKSCAN1, MAPKBP1, ENSG00000261348, LCE3A, SNORA80B, SNORD63, CBLN2, CSGALNACT2, DCDC2, AC005042.2, MIR8066, LINC00708, ADGRG1, ATOH7, ENSG00000278986, ENSG00000279048, PPIL2, SPAST,
ENSG00000228322, GINS2, APEX1, PRRC1, RNU6ATAC41P, CRAT37, APMAP, ZNF667, AC012676.3, ST20, AL031848.1, P3H4, PRR35, PROCR, ENSG00000253438, SP1, PLSCR2, SOCS6, ADAMTSL2, ENSG00000269476, ENSG00000225914, MRFAP1L2, AC008641.1, ENSG00000263435, NRTN,
AC090589.2, ALKBH2, LOC101927572, ENSG00000283619, ATP5MF, FAM107A, RNA5SP115, ENSG00000281941, CUL4B, NDUFB10, NUDT14, RNF32, NFYA, PCMTD2, LINC00574, ENSG00000197536, NOP16, RABGAP1, MRPL11, MIR5188, BRMS1, PRR5L, RTL9, KIRREL3, DCAF11,
GET3, B3GNT7, CLCN7, ENSG00000279977, KBTBD11, TRAM1, ENSG00000274721, ULBP2, ZNF544, PPP1R14B, DRC9, LAMTOR2, H1-1, ENSG00000249838, LINC02391, SLC12A2, PITPNM2, ENSG00000239641, ACSS2, CUEDC1, VRK1, AC010504.1, ZDHHC1, FLRT3, ECEL1,
RPAP1, CASP1, AL096799.1, INTS11, RASIP1, LINC00174, RPL21P110, AP003115.1, AC008443.3, MKLN1, XPNPEP1, GJA4, DDR1, FAM156A, CLDN2, RCAN2-DT, SAA2-SAA4, LONRF1, ANTXR1, TMEM181, LGR4-AS1, C4BPB, CEBPA-DT, TAFA2, TSSK1B,
ENSG00000228161, RNU6ATAC38P, CSPG4, AREL1, MEI1, STAT2, ENSG00000248305, L1CAM, TRAF3IP2-AS1, YRDCP1, MIR765, LOC105378289, MT-TS1, AL035420.1, PPP2R3B, INPP1, CTRL, ENSG00000237753, ZC3H12C, RND2, ENSG00000228043, LOC124903587, ENSG00000241950, AL024497.1, SNORD52,
ENSG00000254010, SOX15, ZNF835, TOMM22, AC084824.3, ARMC7, NECAP1, MCM2, SLC18B1, FSTL5, DIRAS2, LINC01820, AC006042.1, SEC24A, FAM133B, LINC02855, PACS2, KTN1, ELP1, PCNA, AC040914.1, AP000769.2, ARSG, GMFB, ARSD,
NTPCR, AL451085.1, EGFLAM-AS4, LOC100420423, TXNL4A, RIOX2, ENSG00000223787, PDCD2, ENSG00000256825, C9orf57, MIR3910-1, PCLAF, RNU7-45P, ENSG00000251635, AC099550.1, ENSG00000228839, ZNF620, LINC02743, RBBP5, ENSG00000236200, MIR6780A, ENSG00000274702, RHEBP3, HSPA4L, OSBPL5,
LOC100419654, FNDC1, POM121, MYD88, TFAM, ENSG00000230492, AC027601.3, RNFT1, ENSG00000237977, ENSG00000224032, JKAMP, LOC124905258, PLD3, REXO5, HAS2-AS1, TBC1D31, AMT, IQGAP1, MAGEH1, EBF2, MATR3, LIMA1, CSF2RA, PUS10, ENSG00000186301,
RN7SL418P, USP25, UBL7, DEFB122, RIMS1, OR4N2, EPC1, SLC2A1, CSMD2, ENSG00000266535, RFTN1, TNNC2, AC118553.1, DNA2, EXOC8, KMT2B, GPC4, TERF1, ENSG00000258599, DAXX, KRTCAP2, LOC124905166, HADHA, FERMT3, ZNF546,
MUC6, ENSG00000279511, CDKN2A, AC233992.1, MT1E, TAF1C, AC004597.1, NANOS3, DNAJC14, FKBP5, BPI, MBIP, LEKR1, MRO, GLCCI1, KDELR2, ATPAF1, PRKACB, CCND1, ESRRG, NDUFC2, VAMP3, AL158835.2, MEIOC, SCG5,
HOXB-AS4, LOC105370921, ADAM29, EHMT1, ZNF233, CCDC125, ENSG00000251003, AC139530.1, TFPT, NDUFAF8, TRDN-AS1, IL40, RGS14, RPL21P10, USE1, MSRB3, NBPF3, RNA5SP399, ENSG00000279833, ZNF668, ENSG00000234816, CROT, EPHB4, CD109-AS1, ENSG00000218189,
BLTP3B-DT, RNF181, TCTN2, PAIP2B, TBC1D2, RNU6ATAC40P, C6, ZBTB7B, BRINP2, GYG2P1, GULP1, FAM193A, ENSG00000248803, ZSCAN29, ENSG00000235888, AKAP9, PDLIM1, PTPN4, AC009126.1, PGAP4, AC006116.10, AP1B1, SERHL2, RN7SKP111, LINC00951,
ENSG00000254418, ENSG00000270761, PRMT5-DT, FEZ2, ENSG00000177418, RDUR, FBXL9P, ENSG00000240766, THAP6, PBRM1, BTN2A2, PITPNM3, TMBIM4, IL7, ENSG00000196205, RECQL4, ENSG00000283162, LYAR, ENSG00000280306, SCHIP1, PSMB8, ENSG00000244619, ZNF599, SNX10, NSMCE2,
AC012508.1, ENSG00000276116, RNU6-863P, PID1, TAFA4, ATP5IF1, PTCD1, DNAH17, DOCK9, POLE2, RPS29P32, LINC02624, ZSWIM1, ENSG00000278993, FBLIM1, ENSG00000260375, ANKRD13C-DT, YIPF1, KRT86, DIS3L, WDR11, DDX47, AC124312.5, WDR33, PTHLH,
AC137590.1, SLC35C1, COX6B1P7, ENSG00000262302, ENSG00000258033, RNU6-1081P, SCIN, HCRTR1, ZNF606-AS1, LOC124906140, CRYZL2P-SEC16B, ENSG00000180221, USP34-DT, MIR4638, ENSG00000270975, MBNL1-AS1, MIR378A, LOC124900538, ENSG00000237004, DSG2, ENSG00000249572, PANX2, LOC124904154, AC245041.2, FIGLA,
LRP4-AS1, ENSG00000238287, FBXO41, ADGRL2, MED17, TTPA, ENSG00000203441, FAR1, ENSG00000241532, MTND4LP11, RSPO3, ENSG00000233483, ZMYND11, PCSK7, TMEM87B, Z69666.1, AL512785.1, ZMYND19, LINC00667, NRIP3, PLLP, RNF10, NR2F2-AS1, MRPL16, RPL18A,
ENSG00000255471, ENSG00000276362, DPH6, POLR2K, RPL31P46, TBC1D4, CC2D1B, LINC02223, MUSK, CFB, ENSG00000188280, PHLPP2, PPM1N, ENSG00000270132, ENSG00000259409, HOXB4, AC034102.6, RNF38, H2BC1, THSD7A, AC007610.2, DCAF1, AC002456.1, MMUT, ENSG00000258184,
HOXB7, ENSG00000230607, PRKD3, MAP2K4, ENSG00000238221, IQANK1, RTL6, MIR4435-2HG, PKD1-AS1, EXTL2, CINP, SH3RF2, ZNF773, ENSG00000266950, MBD3, PUS7L, FAM25A, ENSG00000234142, UBE2V1, LOC124906380, PPP1R9A, SGIP1, FRRS1L, FAM174B, RBM5,
ZSCAN5A-AS1, LOC100420254, ZIM2-AS1, BSN-DT, AC096642.1, ENSG00000226987, PCGF3-AS1, FGFR1OP2, CENPP, ENSG00000279227, UGP2, LINC02613, RNVU1-14, AIDA, ENSG00000280340, ENSG00000256248, DDX17, GGN, ENSG00000283445, S1PR2, MOGAT1, ENSG00000259522, DOCK10, HOXC10, LMTK1,
PIERCE1, KCNB2, RPL36AP1, PLOD3, CHCHD7, SATB2, ENSG00000249312, CRY1, ADGRG5, MIR30D, TMEM167B-DT, LOC105370792, AC008406.3, TMEM235, LINC00536, CAPN2, AC044849.1, CCDC127, AC112693.1, LOC105370941, FGGY, PM20D2, ORMDL2, MTNR1B, ZNF529-AS1,
APOL6, AC011510.1, ALX3, C6orf136, MAT1A, ENSG00000228112, ASPHD2, ENSG00000196605, ALG9, EIF3J, CARD9, GNG5, CCZ1P1, CHSY1, GPN3, MIR34AHG, TSPAN9-IT1, NUDT2, FCRL5, AVIL, LCE4A, MYO3B-AS1, CACNB1, MCCC1, NCEH1,
PCSK6, C12orf76, ENSG00000279772, ENSG00000253618, AL353622.2, MYH15, PER1, RARRES1, DDX11-AS1, BSDC1, RNU6-559P, ENSG00000278967, AC006357.1, STX11, SEPTIN1, ENSG00000250393, HOXA6, MMAB, AC019349.1, KIF16B, LINC02043, ENSG00000274800, CSDC2, ZNF112, SARNP,
ENSG00000229766, SLC5A1, RPL39, NICN1, PSME2P1, CTNND2, AC003992.1, PTPN2, ADGRB2, FAS, CORO1A, ATP6V1G3, SERTM1, MICOS13, RAET1E-AS1, ACP7, ZNF726, TMEM35B, PPHLN1, ATG7, ENSG00000253543, SCRN3, LOC124902439, ENSG00000273512, AC004584.1,
LINC02715, SNX8, AP005121.1, TLE2, LCLAT1, B3GNT9, GTF3C3, MED24, AC092666.1, FCRL3, MIR647, WSCD1, ZNF763, CLDN14-AS1, AC027644.3, PRANCR, OGFOD3, FADS3, TBXT, TGM5, ZNF382, AL359711.2, ASAH2B, MIB2, ENSG00000224321,
FKBP1B, PAN2, AC007879.3, ZMYND8, AC128709.3, TMEM258, WARS1, DDX46, FSBP, STX18, NOP10, EML2-AS1, AC011815.2, ENSG00000253445, CFAP65-AS1, CACYBP, NPR1, KRT75, ESM1, AC091544.4, KNDC1, GCC2, ENSG00000233829, AC005332.6, ZNF473,
ADGRA3, UQCC3, CWF19L1, LINC01778, FRMD5, LOC101928196, ATP6V1F, ASAP1, CFAP61, MT-TA, MTND3P10, TMEM45A, NDUFV2-AS1, HTR4, ENSG00000267278, AC108482.1, ENSG00000224155, AP000864.1, LINC00365, SLC20A2, TSLIG1, NXPE3, GALNTL6, EPN1, GPR156,
NEMF, RPL15, RPS9, PRKD2, PDLIM7, RPS2P34, TRAPPC8, COASY, NRROS, SEMA4A, JAG2, KNL1, MARCHF8, FZD1, ENSG00000251276, MMP1, FLG-AS1, SMARCAD1, CLU, GUCY1A1, RAB33A, RAB2A, CLIP3, SLC25A21, TRAFD1,
PTAFR, SAMD13, GRIA1, NEIL1, OR52J2P, AL158211.3, TAF9, ENSG00000254719, MBD6, B4GALNT3, DDX59, GLT8D2, RPS18, ZNF596, SRSF8, PDAP1, RN7SL735P, MBD4, SGO1, HOXB-AS1, CCNI, AC008147.2, CYBC1, EPB41L2, SRSF1,
PIEZO2, H1-5, CCDC144CP, CCPG1, SELENOM, RNF44, UQCC6, RRP1B, ENSG00000254388, SLCO4C1, RNU6-579P, TIMM29, PSMC3, CCDC146, FAM227A, RPS4XP5, AP003100.1, SLC25A42, SF3A3, SRP9, ENSG00000250564, ENSG00000230091, RTKN2, AP006545.2, LINC02709,
SYT14, ENSG00000250106, SLC25A3P1, TMEM266, ENSG00000270562, CCDC86, MRS2, TBC1D16, ENSG00000216721, ZBTB6, ARHGEF11, RHCG, TMEM65, CKAP2-DT, CTTNBP2NL, ENSG00000230647, DBT, DDX20, TMEM222, AL138689.1, TPRKB, FAM240B, RNF166, ZNF287, PNPLA6,
ENSG00000269921, ING2-DT, PI15, ENSG00000279865, ENSG00000228265, VIPAS39, PPP1R35, C17orf78, RNU6ATAC11P, LINC01164, RNU7-179P, THUMPD2, ASIC3, RAB6A, CREB3L2, AC087897.2, POMGNT2, NGF, TUBE1, ATP5MFP1, NDUFS6, RPSAP10, RNA5SP152, SUGT1P3, RPP30,
DYNC2I1, TEX26-AS1, FAAP100, KCNG3, PSG4, AC064836.3, N4BP2L1, ZNF292, COPS7B, ENAH, DNAH14, ANKRD34B, TXLNA, SPRED3, ENSG00000233203, AL137796.1, MIEN1, CPNE4, ENSG00000254554, BNC2, AC124861.1, ADGRF4, AC022893.3, DRC7, CROCC,
LRP3, CALR, AC005332.4, ENSG00000224238, ENSG00000268543, ENSG00000258777, TNFRSF14, KRTAP3-1, CDHR3, MIR1302-3, KCNQ5, BLCAP, PCSK5, MICAL2, RNU1-31P, CORO1B, ACAT2, AP4E1, ZNF714, AC015908.4, LINC02537, CLCA2, DDIT4, ENSG00000270282, ENSG00000204709,
ENSG00000233455, VPS33A, MRPL19, VAC14, LRRC27, PTGR2, SUPT6H, LOC124902629, ZNF791, ADIRF, GPC3, AURKA, ID2-AS1, ETNK2, TMEM127, HIPK3, KCNJ2, ENSG00000258648, BBS7-DT, TRIM6, TOB1, PTGES3L-AARSD1, ZNF813, RN7SL503P, TMEM128,
RPL32P22, AC245014.3, LRRC14B, PSG8, ENSG00000258952, PODNL1, LSM5, EXOC2, PACC1, ENSG00000276431, PNPLA1, NOSTRIN, AC112242.1, AC003666.1, FIBIN, TSGA10, CNPY3, SSH1, AC090517.2, ENSG00000274225, ENSG00000203546, SLC68A1, TET2, FAM131C, BCL2,
SRPK2, FPGS, AL353708.3, PREPL, ZNF248, ZNF385B, DNAJC17, MYL4, ENSG00000237758, AP000350.5, TRIM8, AC091153.2, RBP5, IFT57, TYSND1, GSG1, DRC4, AP000345.2, FAM110B, MAU2, RBFOX2, TSSK6, WDR89, LOC642361, AC022007.1,
AFAP1L1, RNU6-430P, MIR603, USH1G, PAM16, ZNF385A, C1RL, LINC02777, ENSG00000253919, WDR73, LTBP1, SNHG33, ARHGEF16, LRP2, IGHMBP2, AGBL3, ENSG00000217612, PLEK, HSBP1, KNOP1, PCNX2, ENSG00000271429, GJA3, IGKV1D-8, GARRE1,
GPATCH3, STMN3, PSMA1, DAAM2-AS1, NIPAL3, ENSG00000269019, FMNL1, RBM25, SPINK9, DDHD1, GSK3A, FNIP1, AL049536.1, LOC105374971, ZNF700, SNORD104, PPP3CA-DT, AP000894.4, FITM1, ENSG00000224311, S100PBP, CAB39L, LINC02284, ENSG00000279428, GINS3,
ENSG00000278988, MT-ATP8, POLA2, ENSG00000266288, CDCP1, AC087276.1, CCND3P1, FAM81A, DCTN1, NNMT, AL136984.1, ZFP69B, ENSG00000251661, SH3GL2, AC108142.1, EIF5B, YTHDF2, CNN3, MRPS31P5, ENSG00000256134, ENSG00000265451, ENSG00000258924, SMARCC1, EVX1-AS, SMCO4,
MIR361, PHKB, LINC00886, MCRIP1, HIVEP2, KRT80, ENSG00000232909, MBOAT7, ENSG00000231378, TRPV1, RN7SL368P, OLFM2, GPR83, ANXA4, CLMB, CIBAR1, ENSG00000258656, AL592430.2, POU4F3, AC068643.1, ENSG00000254552, TFGP1, MTMR9, SPINT1, ENSG00000215905,
DBNDD2, ATF6-DT, ENSG00000215486, RGS20, DNAAF3, LOC124900275, LINC00563, USB1, ENSG00000229455, ENSG00000267800, PTPRU, GON4L, MCEE, MIR6165, SNHG7, LOXL1-AS1, YPEL5, GPRC5B, IQSEC1, PRCP, MAP4K5, INSIG1-DT, AC097358.2, THAP10, EIF3D,
TPI1P2, RNU7-175P, AL391421.1, ORC1, ENSG00000255379, AL592078.1, TRMT112, ENSG00000280120, RPS23, RNU6-432P, FAM222A-AS1, PCK2, CAMTA1, RAB5B, ABCA1, PUM1, CAPN14, GPR108, ENSG00000279838, PSPC1, RNY3P16, EDF1, AC020922.4, AL121890.5, AL512791.1,
PELO-AS1, SEL1L3, SLC20A1, ENSG00000268107, SF3A2P1, AL133410.1, ABL2, PLD2, ATP10D, GGACT, ACOT12, CXCR4, RN7SL740P, DNAJC16, CMTR1, DUX4L17, SLEAR, RNU6-795P, TNPO3, RN7SL394P, AL022313.2, CES1, LCDR, TUBGCP3, GUCY1A2,
DLGAP4-AS1, LOC124901449, SNORD67, TPI1, ENSG00000270632, MRPL55, COX11, AKIRIN2, ELN, GNB1-DT, PLA2G4A, EDEM2, CSRP1, SLC61A1, AC239803.1, AC138331.1, GPR12, BSX, PCMTD1, ERC1, TRIB1, SERP2, AC078852.2, CALD1, SIAH1,
ENSG00000262008, AXL, ADNP2, VPS37A, ENSG00000230630, IL1R2, UBE2E3, AGRN, CIB1, FUT3, ENSG00000213450, AC008883.2, MAP2K4P1, OR7E2P, RAB4A, BAZ2A, FZD6, BRI3, NFS1, ENSG00000265982, SLC9B1, HCFC1-AS1, RPL31P52, ENSG00000256262, TUT7,
ENSG00000249006, COPB1, AC022098.4, ENSG00000270344, AC009163.7, ENSG00000232238, SPACA5, SP9, ANKRD37, ENSG00000280050, AC063947.1, SLC31A1, SLFN5, AC093849.1, BLOC1S3, ENSG00000279068, SRD5A1, BLVRA, USP49, EIF4EBP1, PURG, GABRA5, ALDH16A1, NUDT16-DT, C1orf167,
PKM, ARHGAP22, NT5M, RSBN1, GABARAP, IRAK1, ENSG00000235672, GKAP1, ENSG00000279410, KLHL8, MIR1244-4, ATXN2L, ENSG00000176124, NLRP7, ZNF609, AC024560.3, RNU6-213P, ECHS1, ZBED3-AS1, THOC1, KMT2D, ENSG00000273066, EVA1A-AS, NEPRO-AS1, ENSG00000260572,
ENSG00000225779, USP32, MBTPS1, COX7A2L, UBE2D3P3, ILF2, ENSG00000255094, TGM2, PTPRH, AP001046.1, SEMA3G, TAS2R20, PPP2R5B, MEF2C-AS2, CDRT15P3, ZNF195, MXD1, LOC101927708, TVP23C-CDRT4, ENSG00000237601, TOB1-AS1, GTF2IRD1P1, LINC00427, H2AC25, BABAM2-AS2,
RNU1-138P, MCM9, GGA1, LINC01336, TRERF1, PEX3, PPFIA4, ZNF775, RN7SL677P, SCN1B, PPP2R5E, RNA5SP477, PIGQ, HYCC1, EIF3B, SLC5A7, LOC105379109, PRPF3, ENSG00000258785, TMEM82, PPP1CA, LINC02331, ENSG00000271544, GABPB2, AL645608.8,
MMP24OS, HOXA9, CCDC32, ZMYND15, AUP1, ENSG00000272834, PIGO, PRB2, PRAME-AS, MAPKAPK5, SNAP47, ENSG00000203761, UNC13B, TMEM121B, PIP4K2B, FBXW9, ENSG00000267036, ENSG00000228393, ENSG00000264538, UGT1A6, MROH8, ZNF271P, SNX30-DT, UST, EMC6,
TAFA3, TGFBR3, ENSG00000268186, ENSG00000253771, ENSG00000228327, FRMD3-AS1, AC008280.3, MIR3185, AC096649.1, ZBTB24, HCG27, LOC440180, ARPP21, SEC23IP, AC007878.1, AJ003147.2, CDK5RAP1, SLC4A2, SYT8, ENSG00000253653, ENSG00000145391, PTPRD-AS1, ENSG00000272086, LINC01247, LOC124905716,
GJB4, PCSK9, ZNF503-AS2, RN7SL832P, NCOA4, MED12L, AC006460.1, ALCAM, HIF3A, ENSG00000228737, MIB1, ENSG00000237687, RPS3A, GRIN2A, RN7SL665P, SLC4A1, FAM171B, SYNGAP1, SNORA21, ZNF581, LINC02453, ENSG00000235497, ENSG00000275784, COL4A5, LOC100420214,
WAC, CNTNAP5-DT, RIC1, DUOXA2, RNF126P1, ENSG00000267199, RMDN1, ENSG00000243243, ENSG00000268643, LINC03209, HAUS1, LOC101927089, ENSG00000250299, KPTN, PDIA4, CTSZ, E2F2, HELLS, ANKRD49, CDK11A, EFCAB10-AS1, ENSG00000279858, CNOT7, ZNF217, ENSG00000260706,
RPL17, ADAMTS18, ENSG00000163602, ZNF616, ENSG00000254271, LINC03011, FAM228A, TMPRSS11F, CAD, TMEM105, MAP3K13, ATP9B, DNASE1, ASXL1, AL359915.1, RNU6-300P, NCBP3, CLIC1, ENSG00000258828, KRT5, RN7SL416P, ENSG00000186940, PDE7A, LRRC8E, GAPDHP46,
IKBKE, ENSG00000253271, AC244197.2, TRAPPC14, SNORD56, CGNL1, KCTD8, BRPF1, ZNF600, PLEKHD1, ENSG00000234122, ANKRD7, ZFX, RPS15AP5, RAE1, MIR125B1, INO80B, H2BC4, NF1P12, CLN3, NDFIP1, DNAJC19, AP001453.2, SLC60A2, GOSR2,
ERC2, ENSG00000258325, GPRASP3, NUTM2B-AS1, DENND5A, HSPG2, ENSG00000280430, H2BC7, EPS15-AS1, CFAP100, ZFX-AS1, BICRA, ENSG00000234304, SPIRE1, PLAU, BAMBI, CHD1, PLEKHM3, RNASE12, XPNPEP3, ENSG00000196826, MIDEAS-AS1, RHOQ, TBR1, LINC02530,
LINC03042, TRMT2B, LRSAM1, LINC02870, LOC101928295, NSUN6, RNU6-474P, OR51F3P, SCARNA2, ENSG00000281635, ENSG00000273217, SPRR2E, ENSG00000277553, ENSG00000244171, ZC3H6, AGT, LOC124900316, RNA5SP324, BRD3OS, LINC00113, MT-ATP6, PADI4, GALM, FLRT2, SENCR,
FKTN, ENSG00000256557, ALKAL2, MIR3181, OR4K1, ENSG00000180071, YWHAB, ALG10, TEKT4, MTERF3, DNAJB1, ENSG00000224993, PBLD, ENSG00000228958, ZHX2, ZNF850-DT, EEIG1, MROH2B, LINC01990, ADNP, AC009118.1, LINC00856, AC009487.3, RN7SL794P, ORC2,
RGMA, FDXR, DDX25, UNC5D, PRKCSH, AGA, ENSG00000258965, AC007038.2, LACTB, MRI1, CTBP2, MMS19, ANAPC7, AC004156.1, UBL5, CDK7, SPP1, ZNF800, RNU6-1271P, BMP8A, ARL6IP4, BRK1, LOC101927495, GUSBP1, ENSG00000251775,
ERLIN2, CLN5, RNU6-11P, SNORD11, LSM11, ENSG00000270299, TRMU, MON2, CFAP119, NTM, AL023881.1, CPS1, DLGAP2, CPED1, MTOR, ENSG00000258048, ENSG00000244036, MSANTD2, TMEM167A, LOC105372061, NFE2L1, RAB7A, SLC16A11, POLR3F, AC018761.3,
AC211476.2, TRPC6, MDH1B, TMEM70, GNE, NICOL1, ENSG00000204429, ENSG00000258290, ENSG00000270255, MAT2B, GCDH, ENSG00000255790, LINC02280, ZFYVE16, HTR5A, SDHAF3, TMED7, KCNK12, ZNF786, MIF4GD, MUPP, PLEKHM2, ENSG00000255018, AC135178.4, ABCA17P,
WDR5B-DT, ATP2C1, RAB27B, RASL10B, MYOF, NTSR1, LGI4, C6orf141, XPO6, SDAD1P1, MORC4, RN7SL865P, SDF2L1, SLC26A11, SNORD2, EMSY-DT, RFX6, MZF1, AC005304.1, ABCD3, SRI, ENSG00000235150, GADD45A, LINC00620, ENSG00000279877,
GNPTG, KIF13A, ATAT1, LOC100420580, ENSG00000254953, RPL27AP3, AC244502.3, RNVU1-2, MARK2P12, SYT12, TPRG1LP1, OPCML, TMX3, TRIP6, AC068473.5, ANKS1B, GBP4, ENSG00000225118, KLK15, CST8, ANKIB1, LINC00968, RASGEF1A, C1D, WDR77,
SNRPE, APLF, CEP104, ANXA13, ENSG00000217488, BRCA2, PSMD8, SPDL1, RN7SL42P, SLC67A2, MAP1B, LGALS8, EXOSC10, RNU6-526P, ARHGAP42, SNORA69, ATP8B3, AQP3, MANCR, ENSG00000215909, MIR6870, POU6F2, PDGFA, NRF1, KCNH1,
CDKN2B, CCDC33-AS1, BAG5, AOX2P, ARIH2, ENSG00000280734, USP54, ENSG00000261604, ZSCAN12, ENSG00000232600, ACSBG2, SNX5, ENSG00000279118, MAPK12, LINC03143, ENSG00000234272, RASSF4, Z99572.1, SPINT1-AS1, AC020900.1, KCNK1, RNU6-1210P, LINC02166, MTFMT, MIR4519,
ATP13A1, ADGRV1, LOC124902324, LINC02272, CPNE7, CEP152, ENSG00000283253, TNRC6B, ZNF165, ENSG00000279988, PIANP, MIR616, OGA, NIBAN2, CD200R1L, WSB1, MFAP3, AP5M1, VWCE, SAFB, TSLIG2, INTS15, ENSG00000279276, RPL21P95, SNTG2-AS1,
KLF16, PPL, IGFBP5, DNPEP, SYMPK, CCT7, NTHL1, ZNF679, PPP1R42, PHB1, ZSCAN9, ENSG00000236549, AC006566.1, CD8A, ZIC5, ENSG00000258417, CYP4B1, VPS13C, C10orf67, RNU1-63P, METAP2, RAP1GAP2, APLP1, PDCL3, GATA6,
ZP1, TMEM51-AS2, NOXA1, CCNB2P1, AC009229.2, UBE2E2, ZNF501, ZNF441, C1orf116, ENSG00000224436, GPR173, IGSF3, ABCC2, RNU6-438P, ENSG00000224988, AC013726.1, TRPS1, ENSG00000112541, TPST2, TLCD5, GALNT18-AS1, ENSG00000202360, HRC, VDAC3, POLR1C,
CWC25, CHODL, AC020913.3, RNU6-942P, RN7SKP33, SHTN1, RN7SL778P, ENSG00000273948, PRKAB2, INTS5, LINC02482, AC019209.2, AC007546.1, RNF139, CH25H, SLC17A7, RPL22P20, DENND5B-AS1, MPC2, RN7SKP143, LOC730338, AL049555.1, LINC02288, CYFIP2, CHPT1,
CCDC195, CEPT1, TMEM123-DT, AL390718.1, AC044840.1, ATL1, LINC00052, SLC25A29, MKLN1-AS, ENSG00000259060, MRPL38, BRIP1, ENSG00000229749, CDCA5, ENSG00000231566, ALOX12P2, AL117332.1, TNFAIP2, ENSG00000227063, MPV17, EEF2K, TMEM170A, TMEM218, FAM13B, EXD2,
AP5B1, RNF141, XXYLT1, SPRING1P3, AC008438.2, AL133260.2, SCLY, ZNF268, AC022973.4, ENSG00000217527, AC011491.3, ENSG00000227028, CEP70, MOV10, PFKFB3, KCND2, SH2D2A, MIR99AHG, CYLD, IL1R1, GPX2, DGKZ, LOC124900443, RNA5SP323, LINC01523,
AKT1, LOC100133137, TCEANC, OCEL1, LRRC49, SPACA9, IFT43, IGKV2D-40, RRS1, LINC00639, LINC01559, RPL28, LOC105370645, ENSG00000272195, SH3BP5L, IRAK3, GRTP1, HAS3, AC007250.1, ENSG00000197254, TTC36-AS1, SREK1, UTP23, KRT18, RNA5SP269,
RNU6-662P, BZW2, RPL24P8, RGS3, LINC02078, LMO1, TIMM8A, DMKN, KLKP1, DTNB, LOC124903094, AC009309.1, MIR3126, ENTPD1, PLBD2, POM121L2, ENSG00000254633, AEBP2, ENSG00000144785, PKP4, CYTH2, LOC105371083, CYB5R4, MSMP, TSPAN5,
MIR378F, NOC4L, AHI1, EPC1-AS1, ELF1, ST6GALNAC6, ENSG00000241640, LINC02621, POLR2D, B4GALT2, ENSG00000225194, SUGT1, RNU2-17P, ACCS, ENSG00000272762, PAK1, GALNT18, ACSM1, TMCC2, CIAPIN1, GATA2, RNU6-1314P, LINC02458, AP001020.3, TEX46,
CCN3, NOPCHAP1, RBKS, AC025539.1, ENSG00000274864, TNRC6C, EZH1, THBS1, OXSR1, ENSG00000225850, ENSG00000255672, TMEM42, SNCAIP-AS2, ENSG00000273485, AC026367.3, ENSG00000252139, TSSK3, ENSG00000242242, MSLNL, ENSG00000234043, MNX1-AS2, LAMTOR5, LOC100419073, AC010729.2, ZNF576,
HS3ST6, UBAP2, CCDC13, RAB8B, SLC25A45, AP000424.2, GGA3, SUSD2, ARHGDIG, BABAM2, LINC02473, LOC124900890, FASTK, USP2, NUDT19, RNU6-455P, ETS2, NQO2-AS1, AMPD1, ENSG00000275550, LOC284788, SMPD2, CDK18, LIN7B, SLC30A6

Factor: SNAI2 (snail family transcriptional repressor 2)
